Charcot-Marie-Tooth disease type 4B3
Drosophila melanogaster, Alliance of Genome Resources disease annotations

A Charcot-Marie-Tooth disease type 4 that has material basis in homozygous or compound heterozygous mutation in the SBF1 gene on chromosome 22q.

Identifier: DOID:0110194
Synonyms: Charcot-Marie-Tooth disease, demyelinating, type 4B3; CMT4B3; SBF1-RELATED CONDITION
Parent terms: is a Charcot-Marie-Tooth disease type 4; is a autosomal recessive disease
Evidence codes: IEA electronic annotation

Associated genes (1):
- Sbf (SET domain binding factor): implicated via orthology, IEA based on SBF1 (Hsa), Sbf1 (Mmu)
